microRNA set: double-stranded DNA binding
Species: Mus musculus
Database: miEAA, miRPathDB GO Molecular function mature

microRNAs (5):
mmu-miR-369-5p, mmu-miR-135a-5p, mmu-miR-135b-5p, mmu-miR-2861, mmu-miR-713
